# Lypla1

Organism: Mus musculus
Source: miEAA, miRTarBase mature

microRNAs (9):
- mmu-miR-3085-3p
- mmu-miR-129-1-3p
- mmu-miR-3064-5p
- mmu-miR-1896
- mmu-miR-129-2-3p
- mmu-miR-5101
- mmu-miR-3093-3p
- mmu-miR-3470b
- mmu-miR-3087-3p
